Gene list: carotid body
Species: Homo sapiens
Database: Harmonizome dataset TISSUES Text-mining Tissue Protein Expression Evidence Scores
Description: A small cluster of chemoreceptive and supporting cells located near the bifurcation of the internal carotid artery. The carotid body, which is richly supplied with fenestrated capillaries, senses the pH, carbon dioxide, and oxygen concentrations in the blood and plays a crucial role in their homeostatic control. (BRENDA Tissue and Enzyme Source Ontology, BTO_0000204)
Set type: tissue
Association: protein-tissue associations from automated text-mining of biomedical literature
Measurement: association by text-mining

Genes (172):
SDHD, CBS, SDHC, SDHB, TH, KCNK9, PGLS, HMOX2, TAC1, KCNMA1, P2RX2, HIF1A, GDNF, DECR1, DRD2, CALCA, KCNC4, P2RX3, NPY, CHGA, KLK8, DBH, CYBB, SDHA, KCNK3,
ACSF2, GGN, LBR, NGB, SDHAF2, GAL, ENO2, EDN1, SLC6A19, PANX1, NPS, KCNC1, HOXA3, CTH, TACR1, CBR4, KCNU1, SLC18A3, PDYN, CYBA, KCNA4, DPP6, SST, VIP, KCNK4,
KCNJ16, MBOAT7, KCNK10, ARMC10, MME, ASIC1, ATIC, EDNRA, SYP, TMEM127, KCNC3, ADCYAP1, KCNJ8, GRP, RET, EDAR, EPO, MED25, LPXN, EGLN3, SLC17A6, CSN3, NTS, P2RY2, NPPA,
TPH1, NUDT3, TRPC7, CHAT, BDNF, ADORA1, SLC18A2, FOS, ARTN, IL1R1, ISCU, CHRNA4, ABR, PENK, TRIM37, PNMT, NGF, TNFRSF1A, SRRM1, NEFL, FAT4, LEPR, SOD2, ASCL1, TRPC5,
HTR5A, NOS1, ADCY10, ACHE, HAND2, TRPC4, SLC7A4, PTP4A1, THEM5, KCNK18, NLRP1, TFIP11, ADM, AGT, INS, NOS3, HDC, GPR4, XPR1, GUCY2C, NTSR1, NPR1, SPX, B3GAT1, KCNJ10,
PDE4A, KCNA2, KCNQ5, AVP, ARNT2, DFFB, PRCC, PLCB2, GALR3, MLX, EDA, KCNA1, KCNA5, CBLN1, ADORA2A, TRPC1, ADORA2B, DDC, HSD17B10, ASIC3, SCN2A, GJB1, ACE, F9, VEGFA,
KCNAB1, FOSL1, IL6R, RHOD, TUBB, HIF3A, TRPM5, CA2, BCHE, CTBP2, MSX2, EGLN2, SFTPA1, TRPC3, KCNA6, LEP, CYGB, LTF, TIMM8B, CAND2, CCNB2, FGF2
